GO term: interleukin-5 receptor activity
Species: Homo sapiens
Database: Gene Ontology annotations
Description: Combining with interleukin-5 and transmitting the signal from one side of the membrane to the other to initiate a change in cell activity.
Identifier: GO:0004914
Synonyms: IL-5 receptor activity; IL-5R
Parent terms: is a cytokine receptor activity
Aspect: molecular function
Evidence codes: IDA direct assay; NAS non-traceable author statement; TAS traceable author statement

Genes annotated directly (2):
- IL5RA (interleukin 5 receptor subunit alpha): enables, TAS PMID:1495999; IDA (part of interleukin-5-mediated signaling pathway) PMID:22528658
- CSF2RB (colony stimulating factor 2 receptor subunit beta): contributes to, TAS PMID:9410898

Complexes and other annotated entities (1):
- Interleukin-5 receptor-ligand complex: enables, NAS PMID:9516124
